Relations of Homo sapiens SCOC in MSigDB transcription factor motif sets, through Pathway Commons

SCOC has its expression controlled by BACH2; IRF1; JUN; MEF2A; NF1; POU2F1; SRF.